Organism: Homo sapiens
Source: ChEA3 tissue library, endocrine glands
Content: genes co-expressed with the factor in samples of this tissue

Co-expressed genes (300):
RP5-1065J22.2 FAM197Y6 DUX4L29 RP11-24C14.1 MRPL42P4 OR5B1P RP3-378P9.2 RP11-402G3.4 C1QBPP1 RPS20P32 RPS16P8 RPL23P4 CYCSP11 LSM3P4 RPL7AP23 TRIM51HP RP11-51L5.3 THUMPD3P1 TUBAP4 CTD-2060C23.1 HMGN1P11 PSMD12P1 MTCO1P1 HNRNPA1P32 RP4-580O19.2
RP11-112N19.1 RP11-33E24.3 RP11-562I5.2 AC006483.5 RP11-156F23.2 MRPS21P1 RP11-185N2.1 RP11-397G5.2 AC068657.2 RP11-485M7.1 RP11-438N5.2 RP11-237P21.1 CCT6P4 TGIF1P1 RP11-487I5.4 HNRNPA1P37 CTC-273B12.7 WBP11P1 RPL22P19 HNRNPA1P72 RP11-539G18.1 HNRNPA1P11 ABT1P1 PHB1P21 RP11-579O24.1
BTF3P10 RPS15AP9 RBM17P4 RP4-738P11.3 RP11-77O7.1 GAS2L1P2 RP11-45P22.2 CTD-2312P21.1 RP11-365O16.5 CCDC54 OR7A5 RP11-30K9.7 RP4-595K12.1 RP11-719K4.3 RP11-599J14.2 RPS15AP24 SETP7 YWHAEP1 AC096775.2 RPSAP43 CTAGE10P DYNC1I2P1 CELA3A AC067945.3 RP4-728D4.3
RP11-452K20.1 HMGN1P10 RP13-824C8.2 FBLL1 AC098828.3 RP11-19G24.1 DUX4L28 ZNF511-PRAP1 HNRNPA1P20 PGPEP1L RP11-317B17.3 ZNF781 RP4-673D20.6 RP11-377D9.1 RP11-90H3.2 RPL21P132 PSMB11 RPL9P5 MTND2P5 TTC9B RP11-77K12.7 AP000568.2 HNRNPA1P36 HNRNPH1P3 MUCL3
CTB-47B8.5 RPSAP1 RP11-690G19.4 EIF4A1P1 RP3-486D24.1 TUBB8P5 RPL7AP33 TUBB4BP7 RP3-425P12.4 DUX4L9 GSTA11P RP1-308E4.1 RP1-303A1.1 CFAP90 AFG1L SERBP1P1 GPR75-ASB3 HSP90B2P RPL7AP7 CTAGE1 ATP5PBP7 AC087163.2 CDK15 RPS26P4 AC002543.2
RP4-597J3.1 MUC12 RP5-875O13.7 HNRNPCL1 ATP5PBP6 RPS26P34 NPM1P50 HNRNPCP10 RAC1P4 CTAGE16P HAUS7 MAP3K7CL RP11-421N8.1 PRKAG3 DYNLL1P3 ARPC3P5 RP11-301G21.1 TCEANC CICP12 RPS7P6 LDLRAD1 CTD-2651B20.2 MYL3 KLF2P2 EEF1A1P26
GNG13 RP11-1085N6.1 TPT1P1 RP11-730A19.7 HNRNPA1P43 CTD-3066C23.1 RP11-288G3.4 GMPSP1 MTCYBP7 RP11-1046B16.1 MYT1 GYG1P1 HNRNPA1P50 PRCD RPL7P59 BTF3P8 RPL21P11 RPL21P107 RP11-481E4.1 ANXA2P2 RPL21P120 NLRP9 EIF2S2P5 RPL21P50 RP11-329J18.4
HNRNPA1P30 RP11-179H18.5 CLDN22 RP11-252I14.1 HNRNPA3P8 RP13-15M17.1 RP3-340B19.2 RPL5P15 RPL21P127 RPL21P17 HSPD1P9 RP11-91A18.1 HMGB1P20 GLI2 ANXA2P1 RP11-62H7.3 RP11-43D4.2 RP11-613C6.4 SPINK13 RPS4XP21 AC024937.4 BOLA1 MTCO2P22 ANP32AP1 JMJD7
EIF2S2P3 RPS4XP3 RP11-109L13.1 RPL34P33 RP4-682E18.1 RPS26P8 RWDD4P2 HNRNPCP3 RP11-558O12.1 AC005522.6 RP11-465N4.2 SLC52A3 RGSL1 CYP2U1 RP4-641G12.4 WDR4 RPL23AP75 STMN1P1 AC093142.2 RWDD4P1 ATP5MFP3 RP13-512J5.1 RP11-200A13.2 FAM133DP IL9R
RPL12P11 RP11-366L18.1 RPS12P21 RP11-534L20.4 RP11-147I3.1 ANKRD22 HNRNPA1P13 RPL7P52 UTS2 FUOM RP11-62H7.2 H2BC16P ZG16 C5orf22 C17orf58 TGM5 RP11-166B14.1 RP11-463O9.1 NPM1P46 VWC2 RP11-312J18.3 PSTK RP11-403P14.1 PSMD4P1 ZNF729
HNRNPKP3 HNRNPA1P63 RPL12P33 RP11-553P9.1 RPL9P28 RP11-546B8.5 RP4-539M6.19 DRC5 ACTG1P4 CTD-3193K9.1 SLC10A7 WT1 RPL7P37 CTC-470C15.1 PHB1P9 CTD-2063L20.1 RP4-612C19.1 AFF2 SLIRP RPS2P24 NECAB2 LSM3P3 TPI1P4 GNG10 SMIM22
FAM178B RP11-492M23.2 EEF1A1P32 NANP ZNF449 RPL7AP2 CENPCP1 RPL12P12 ZSCAN9 EIF3EP1 RP11-438P9.2 TATDN2P2 RPS7P7 DCAF4 FKBP1B DCPS PLA2G10 RPL13AP17 AC006539.2 RPL36P16 EEF1GP4 HNRNPA1P69 AC005752.10 CPHL1P RP11-641C17.2

Transcription factor: PRDM13 (PR/SET domain 13)
